Pathway: Gluconeogenesis
Species: Rattus norvegicus
Database: PathWhiz, Enrichment Map gene sets
Identifier: PW088242
Note: members projected from human orthologs

Genes (16):
- Eno1 (enolase 1)
- Gpi (glucose-6-phosphate isomerase)
- Tpi1l2 (triosephosphate isomerase 1 like 2)
- Pck1 (phosphoenolpyruvate carboxykinase 1)
- Pc (pyruvate carboxylase)
- Bpgm (bisphosphoglycerate mutase)
- Pgm1 (phosphoglucomutase 1)
- Pgam2 (phosphoglycerate mutase 2)
- Mpc1 (mitochondrial pyruvate carrier 1)
- Fbp1 (fructose-bisphosphatase 1)
- G6pc1 (glucose-6-phosphatase catalytic subunit 1)
- Aldob (aldolase, fructose-bisphosphate B)
- Pank3 (pantothenate kinase 3)
- Galm (galactose mutarotase)
- Slc2a2 (solute carrier family 2 member 2)
- Slc25a11 (solute carrier family 25 member 11)
